glycogen storage disease X
Homo sapiens, Alliance of Genome Resources disease annotations

A glycogen storage disease that has material basis in homozygous or compound heterozygous mutation in the PGAM2 gene, which encodes muscle phosphoglycerate mutase, on chromosome 7p13.

Identifier: DOID:0061285
Synonyms: Deficiency Mutase Phosphoglycerate; Dimauro Disease; GLYCOGEN STORAGE DISEASE TYPE X; Gsd10; Gsd X; Human muscle phosphoglycerate mutase deficiency
Parent terms: is a autosomal recessive disease; is a muscular disease; is a glycogen storage disease; is a kidney disease
Evidence codes: IAGP association of genotype and phenotype

Associated genes (1):
- PGAM2 (phosphoglycerate mutase 2): implicated, IAGP
